Transcription factor: MGA (MAX dimerization protein MGA)
Species: Homo sapiens
Database: ChEA3 tissue library, brain
Content: genes co-expressed with the factor in samples of this tissue

Co-expressed genes (300):
OR6C66P, TRIM4, CDH2, NVL, CYP4F22, ATP9B, BLOC1S6, ERC1, NEDD4, FAM241A, RPL7P34, ZNF77, KPNA5, CTC-326K19.6, RPAP2, SULT1B1, VPS13C, WDPCP, RP11-553E24.1, GAPDHP59, IL13, RGPD8, TMEM45A, TBC1D8B, FRK,
ASB3, DST, ANKRD36BP2, MACF1, TTN, BIRC6, ASTN2, FSIP2, FAT3, MIPOL1, TMEM212, PCM1, ARHGAP5, NRSN1, ZNF483, ZNF638, MORC4, LRP1B, CYSLTR1, CPLANE1, CCT8, CFAP54, SFT2D2, SMG1P1, INTU,
LRRC7, CSMD3, AP000769.1, ADGRB3, HERC1, DDX6, AP002962.1, TIGD1, CHD9, ALMS1, ABCC9, PCDH9, TAOK1, TMEM182, ARHGAP15, PTPN4, BTBD8, ANKRD36, CEP350, RP11-749H20.3, ADAM32, KYNU, ZDBF2, EPHA6, ODF2L,
FAM228B, VPS13A, DMD, NBEA, FTO, ATM, MAP2, CFAP69, MYO9A, SACS, AL023806.1, ARAP2, KIAA1328, KCNE4, SMG1P3, PLCG2, HECTD1, BLTP1, REL, DGKI, AC008072.1, NOPCHAP1, WDR17, ANKRD36C, NAV3,
GXYLT1P3, DNAH6, SHISA9, KLHL24, SYNE1, NF1, RIMBP3, APC, CCDC88A, ACOT11, VPS13B, TULP4, CFLAR, XAF1, WDFY3, ADAMTSL3, RP11-147I11.1, RGPD6, DNAH7, HTN1, RYR2, RPL39P29, RANBP2, ZNF292, GRIN2B,
OPHN1, CCDC125, MYCBP2, GRIA2, SMG1, CLN5, CREBRF, ZBTB20, AKT3, PHC3, ORC4, CCDC144A, CCDC7, VCPIP1, CSRNP3, ANKRD17, BRWD1, ZNF91, FUT9, GOLGB1, RALGAPA1, AKR1B15, ZC3H11D, DNAJC10, CDKL5,
B4GALNT2, SLC8A1, UBE3A, RYR3, FBXO15, MAN1A2, TNIK, IL1RAPL1, WDR74, FCRL5, UBR3, SECISBP2L, STAG2, MYLK3, EML2, SNTG1, ZNF471, PREX2, ATP10B, RIF1, TRPM7, FGD4, ERVW-1, PARP15, BAZ2B,
ANK2, TRPS1, CLCN3P1, FRYL, PPP1R9A, RASEF, ZSCAN30, SOD2, FNIP1, RABGAP1L, SPATA6L, RP11-47I22.4, DMXL1, ZNF460, JMJD1C, KLRD1, CSMD1, DYNC2H1, MDN1, MDGA2, TBC1D32, ARHGEF12, DMXL2, USP34, CYP3A5,
EGLN3P1, KMT2C, DGKB, REXO1L1P, LYST, CHD6, SHPRH, RAPGEF2, GUCY1A2, PEG3, RP11-182N22.7, MPV17L, HTN3, PCLO, PEAK1, DOCK7, ITPR2, PUS7L, CCSER1, GRM7, FAM171B, BCLAF1, GADL1, SLC38A6, SMG1P5,
ROCK2, RP11-667F9.1, TMSB4XP6, EXOC6B, AL135787.1, NFAT5, CNTNAP3B, UGGT2, ERBB4, NBAS, ERBIN, PPP1R12A, MBD5, CYB5R4, ZNF849P, MED13, BDP1, FAM169A, CDC42BPA, CCDC144BP, RP11-556G22.1, AL109923.1, FER, DELEC1, MAGI2,
UNC80, PALS2, SLC16A7, RPL7, HOOK3, SESN3, ADGRL3, MATR3, FANCD2, NTRK3, ERC2, VPS13D, WHAMMP2, NDUFS1, DZIP3, C4orf50, TNRC6B, RB1CC1, PTK2, UBR5, TPH2, C8orf34, TEX35, ZNF562, MPDZ,
HELB, SNX13, RLIM, CTD-2554C21.2, ZMYM2, CAPS2, MAB21L3, KCNV1, N4BP2L2, RP11-1J11.1, CHM, ADGRV1, SNX18P3, KCNA4, HIPK3, CCDC30, MIB1, UTRN, SMCHD1, SLK, HOMER1, HLA-DQA1, ZNF493, RP11-665C16.1, SDCCAG8
